Organism: Mus musculus
Source: miEAA, NPInter mature

microRNAs (37):
- mmu-miR-5124b
- mmu-miR-217-5p
- mmu-miR-6361
- mmu-miR-6369
- mmu-miR-1193-3p
- mmu-miR-493-3p
- mmu-miR-351-5p
- mmu-miR-6395
- mmu-miR-6413
- mmu-miR-6367
- mmu-miR-98-5p
- mmu-miR-1962
- mmu-miR-325-3p
- mmu-miR-500-3p
- mmu-miR-6410
- mmu-miR-346-5p
- mmu-miR-190b-5p
- mmu-miR-882
- mmu-miR-24-3p
- mmu-miR-6540-5p
- mmu-miR-329-3p
- mmu-miR-190a-5p
- mmu-miR-665-3p
- mmu-miR-130b-3p
- mmu-miR-6394
- mmu-miR-362-5p
- mmu-miR-328-3p
- mmu-miR-1298-5p
- mmu-miR-682
- mmu-miR-193a-3p
- mmu-miR-5129-3p
- mmu-miR-370-3p
- mmu-miR-33-5p
- mmu-miR-485-5p
- mmu-miR-30b-5p
- mmu-miR-501-3p
- mmu-miR-342-3p

microRNA set: Katnal1
